BAHCC1
Homo sapiens, miEAA, miRTarBase mature

microRNAs (3):
hsa-miR-92a-3p, hsa-let-7e-5p, hsa-miR-454-3p
